regulation of axon extension
Homo sapiens, Harmonizome dataset GO Biological Process Annotations 2015

Any process that modulates the rate, direction or extent of axon extension. (Gene Ontology, GO_0030516)

Link: http://amigo.geneontology.org/amigo/term/GO:0030516
Set type: biological process

Genes (60):
TRPV2, BDNF, NTRK3, SEMA7A, CDK5R1, SEMA5A, PLXNA3, NKX6-1, LIMK1, ILK, MEGF8, SLIT2, SEMA3F, GSK3B, VEGFA, SLIT1, SRF, WNT5A, SEMA4F, BMPR2, NRP1, WNT3A, NTN1, DNM2, ISLR2,
CDKL5, SEMA3A, DSCAM, TTL, FN1, PLXNA4, DRAXIN, CDH4, MAP1B, NGF, RTN4, CTTN, CDKL3, TNFRSF12A, CXCL12, MT3, LMTK1, PAFAH1B1, GOLGA4, CDK5, WNT3, TWF2, APOE, BARHL2, ARHGAP4,
RAB11A, RNF6, NDEL1, WDR36, ANAPC2, MACF1, NRCAM, TNR, MAPT, MGLL
